Organism: Homo sapiens
Source: ChEA3 tissue library, lung
Content: genes co-expressed with the factor in samples of this tissue

Co-expressed genes (300):
ADRA2B, IL1B, CD300E, OR2B11, ASTL, AC013444.1, NLRP3, ACOD1, EGR4, CLEC10A, MYH1, RP11-779O18.2, CD300LB, CLEC5A, EREG, PLAUR, RCN3, EAF1, CYB5D1, TMEM88, CD83, AC108479.2, KRTAP1-1, TNF, ICAM4,
CXCL3, THAP2, MRGPRF, MAPK7, OR9A4, CD1D, KRT8P42, AC009133.22, PLPPR2, CLEC4F, GAPDHP63, MTND6P22, XXBAC-BPG181M17.5, CD1C, CNN2P12, PRKCSH, ANPEP, MANBAL, KDM6B, SELENOM, GAPDHP2, ACTG1P20, FCN1, TWIST2, EEF1A1P24,
PPIF, CPZ, CCL7, HSP90AB4P, ARC, SNAP23P1, MTRF1LP2, BSG, RBMS1P1, AC091633.2, GAPDHP70, AC125238.2, CCL2, RP5-878I13.1, NR4A3, ZC3H12A, SHISA4, NRSN2, YBX3P1, HNRNPA1P58, CFP, EEF1A1P6, LGMN, RBKS, CCL8,
KRTAP2-3, BAG3, RP11-29H23.5, PPARD, CCRL2, XXBAC-BPG248L24.12, SEC63P1, STBD1, NONOP2, SCAMP3, RAB7B, TUBB8P11, C19orf38, TBL2, INSYN2B, IER2, FAM53C, MAFB, IMPDH1P10, SRGAP2D, GAPDHP67, PPP1R15A, RPS4XP14, CD1E, HBEGF,
LIPN, TPT1P2, CASTOR2, TICAM1, PGDP1, KIRREL2, DPP3, CCL11, TPM3P1, LRPAP1, IL20, TLK1P1, ELK1, ZBTB49, HSPB1P1, ARL5B, RPL23AP93, HNRNPDP1, GPR84, GAPDHP64, IER5, FRMD7, CCL3L3, AC015688.3, IL1RN,
RP11-349G13.2, KRTAP1-5, SMPD1, CLCF1, FMOD, RP11-153M7.1, RP11-561B11.1, HSPA8P5, DIRAS3, ANXA2P2, GAPDHP40, MFAP4, RP11-490H24.5, USP11, RP11-16L9.1, GAPDHP68, PPP2R1B, RP11-641A6.5, ANGPTL2, EPDR1, GAPDHP58, ELL2, GAPDHP55, RAB3A, FCGR1CP,
COLGALT1, NAGLU, HSPA8P8, MED29, MAMLD1, RNF19B, RP11-577H5.1, GOT2, SPATC1L, POTEJ, RAET1G, BCL3, OAF, GARIN4, COPS7A, PLOD1, CCL26, LILRB2, GTF2IP23, RPS26P11, FKBP1C, EHD1, HNRNPA1P55, BPGM, CSRNP1,
INPP1, CTD-2207O23.12, SHISAL1, RP11-214N16.2, RP11-23F23.3, BOLA2B, EEF1A1P16, SPHK1, EDEM2, RCBTB2P1, TGFBI, PLK3, OXSR1, PPP1R15B, AMPD2, RELT, PCDHGC4, DNAJB5, PCDHGA12, FAM86KP, PPP1R11P1, AC092610.12, CTD-2545G14.7, F2RL2, SPON2,
AP1S1, RGS4, MS4A14, DCLRE1B, CRYAB, POM121B, RP1-13D10.2, TMED9, AC024937.2, NAGA, RPL15P18, IL1A, KLHL15, COL1A2, RBM42, PEMT, CD14, RPL12P4, TNFRSF10D, GPR3, VASP, ARF4, ATG12, ITPRIP, AC073310.4,
STX5, ARCN1, GSTT1, ELOVL1, AL590763.5, RP11-341D18.6, ICAM1, BCL2A1, CSF1R, RP11-559N14.6, ADGRE2, CD276, NCR3LG1, XIRP1, GDF5, CDC42EP2, CD40, LRRC15, NCSTN, SLC26A6, GYS1, RPL4P2, AAMP, IFI27L2, RP11-524L6.2,
SDS, DCAF6, PNP, ANGPTL4, RP11-864I4.1, RP11-12A2.1, BMP4, RPL14P1, ITGA5, SERPINB8, TOMM40L, CXCL2, CDKN1A, STT3A, C5orf15, NFKBIE, ERCC1, TULP2, LILRA1, FCGR2C, RPSAP1, RP11-439L8.2, GADD45B, PCOLCE, RTL8C,
PRPH2, POLD2P1, RP11-553P9.1, SDR39U1, ATOSB, FCER1A, MARK3P3, LRRC37A5P, MRPL49, BICD1P1, RP11-603B24.2, RP3-417G15.1, CDC123, ABCC6P1, FGF7, RRAS, RP11-178D12.2, RNASE6, LGALS2, CTD-3187F8.6, IER3, RP11-297L17.6, AC008984.7, CIAPIN1, GPSM1

Transcription factor: SNAI1 (snail family transcriptional repressor 1)
